# SubthalamicNucleus

Organism: Homo sapiens
Source: Enrichr library Human Gene Atlas
Set type: genes expressed above or below average in a tissue or tissue sample
Resource: http://biogps.org/downloads/

Genes (77):
ARHGAP33 CLEC18C SRARP TTLL3 GRIA3 DDO PHF24 ADGRD2 DBT ENC1 ATAD2B ZNF154 KRT8 ZMYM5 TAS2R9 TCF15 SLITRK3 TIMM13 GP1BB PSD LOC441698 PCGF2 PLCB1 EXTL3 WDR72
SORBS1 PFN3 SNPH ZDHHC12 NLGN1 CDH18 MAPK10 DQX1 TLN2 ADARB1 RMP64 SHANK3 DLG4 OR4F15 SLC25A23 KCNH5 F11R USP48 STXBP-TOM AGRN ACYP2 FABP2 RCHY1 LAMA1 APOL2
FAXC MAP2K5 CALM1 PURB GUSBP15 LOC644417 DVL3 HAND2 SDK2 OR1K1 CREBZF LOC343052 GRIN2A HOMER1 FLJ20761 ELAVL3 FOSL1 TPI1 AFG1L MBNL2 DGAT2L6 SYNJ2 STXBP5L CAMSAP2 PYGO1
OR2M7 CRYBG2
